RUNX1 (RUNX family transcription factor 1)
Homo sapiens, ChEA3 tissue library, other lower GI

Content: genes co-expressed with the factor in samples of this tissue

Co-expressed genes (300):
MAP4K4, GREM1, OSMR, SULF1, ITGB3, PALM2AKAP2, ELK3, RP11-47G11.2, NUAK1, KCNA3, BICC1, INSYN2B, COL12A1, DOCK11, INHBA, CTHRC1, SH2B3, SERTAD4, ADM, DGKI, SWAP70, HS3ST3B1, PTPN14, RAB3B, ELL2,
FRMD4A, SIGLEC18P, LPCAT2, ARHGAP31, SDC4, RP11-560O20.1, DRAM1, C2CD2, MARK3P3, CSGALNACT2, CHI3L1, LATS2, TNFSF4, CEMIP, RAI14, ARID5B, HIF1A, TNFRSF19, FILIP1L, RIN2, MAP1LC3B, AC008522.1, ASAP1, RND3, NETO1,
OXTR, COL8A1, CD44, IL20, KPNA1, HTR2B, EEA1, RIPOR2, CRIM1, SYNJ2, RHOQ, ZNF281, ASPH, OSTM1, AHNAK2, F2RL2, SSH1, NIBAN1, SEMA7A, EDEM1, MYO5A, SPOCD1, CCN4, KLHL5, ITGA2,
FRMD6, FGF7, MFHAS1, IFNAR1, PARVA, F2R, TMEM47, RP11-310H4.6, ADAM9, THBS1, AC068491.3, SLC7A11, LAMC1, WWTR1, ST6GALNAC5, HTR1B, EOGT, RP11-100E13.3, SEPTIN11, ANKRD13A, VAT1L, RP11-403B2.3, SLC38A2, THBS2, DIPK1A,
XPOT, SERPINB8, S1PR1, CLIP1, LOX, ZMAT3, MCTP1, ITGA5, GPR176, FGF2, ANTXR2, CCDC71L, CLIP4, FOXP1, ARHGEF2, MEMO1P3, DPYSL2, PSTPIP2, ITPRIP, CLIC4, CDC42EP3, FAM124A, PDCD1LG2, CHST15, ERO1A,
TPM4, ADAM19, WNK1, RP11-550C4.4, PLAU, C1orf198, PTP4A2, FAM43A, RNF145, AK5, AMIGO2, PTGER2, HIVEP2, SPOCK1, RP11-715I4.1, DCUN1D3, KLF7, RP5-1142J19.2, RAB12, CLDN11, EPAS1, GAS7, MMP1, FLT1, KCND2,
NAV1, TNC, SERPINE1, AKT3, TRAK2, DEGS1, STC2, GPNMB, CDV3, MINDY2, PANX1, LTBP2, ARHGAP23, COL4A1, MSN, CFL2, POFUT4, SLC38A1, UBASH3B, TEAD1, LEPROT, RECK, COL6A3, SSH2, IQGAP1,
LOC100421166, ARHGAP29, SELP, DOCK4, ARHGAP24, ASAP2, KCNK2, ABCA1, GBE1, MYOF, NPTX1, VGLL3, ITGA11, ADAM17, VEGFC, RTN4, DSE, PFKFB3, BMPR2, MARK2P14, MSANTD3, MTMR6, DYRK3, SGTB, CD55,
EDA2R, ALDH1L2, SERPINE2, VKORC1L1, ATL3, RP11-460N20.3, USP32, ASNSP1, DDR2, MTND4P14, ABCA9, AC108059.2, SLC43A3, MMP3, IRAK2, CITED2, TXNRD1, MBD2, MOSPD1, ETS1, SOAT1, AXL, FERMT2, OSGIN2, UBE2H,
KCTD10, MAP3K5, CLMP, DUSP10, MAPK6, GJA3, GPR137B, ATP8B4, ACTR3, STS, CD59, IL17RD, MBNL1, CBL, HS3ST3A1, RPS6KA2, TPT1P14, KRTAP1-5, BCL6, ANKRD28, TGFB2, LRRC8C, N4BP1, KLF17P2, SLC49A4,
VCL, ZNF469, GTF3AP1, EEF1A1P34, MAML2, PCDHGA10, TNFSF18, NHSL2, PAK2, MTMR2, FNDC3B, GRB10, RAB21, FMN2, FARP1, RP11-730A19.9, TMX4, WSB2, FLI1, FAP, MYH9, ARHGAP23P1, FOLR3, TRIB3, PTPN12,
PDPN, KLF6, NCOA3, SIRPA, PLEKHO2, RASSF3, TANC1, SNX18, RRAGC, GABRA5, CCSER2, RP11-349A22.2, SCN8A, PDE4B, SETD7, AFAP1, SRPX2, RAB31, PGLYRP1, CAV2, RNF217, TIMP2, RP11-45H22.2, SERINC3, NRROS
